HOXB9 (Homo sapiens): relations recorded in MSigDB transcription factor motif sets

HOXB9 has its expression controlled by AHR; AR; ATF1; ATF2; ATF6; CEBPA; CEBPD; DDIT3; E2F1; ELF2; FOXF2; FOXJ1; FOXN1; FOXO4; GATA1; GFI1; GTF3A; HNF1A; HNF4A; JUN; LEF1; MAX; MAZ; MYC; ONECUT1.
HOXB9 has its expression controlled by PAX2; PAX4; PBX1; POU1F1; POU2F1; POU3F2; RELA; SOX9; SP1; SPZ1; STAT3; STAT4; STAT6; TFCP2; ZIC1; ZIC2; ZIC3; ZNF384.